Gene list: cleavage furrow formation
Species: Homo sapiens
Database: Harmonizome dataset GO Biological Process Annotations 2015
Description: Generation of the cleavage furrow, a shallow groove in the cell surface near the old metaphase plate that marks the site of cytokinesis. This process includes the recruitment and localized activation of signals such as RhoA at the site of the future furrow to ensure that furrowing initiates at the correct site in the cell. (Gene Ontology, GO_0036089)
Link: http://amigo.geneontology.org/amigo/term/GO:0036089
Set type: biological process

Genes (7):
AURKB, RHOA, SNX18, SNX33, SNX9, SPIRE1, SPIRE2
